coro1c
Homo sapiens, Harmonizome dataset GeneRIF Biological Term Annotations

coronin, actin binding protein, 1C. This gene encodes a member of the WD repeat protein family. WD repeats are minimally conserved regions of approximately 40 amino acids typically bracketed by gly-his and trp-asp (GH-WD), which may facilitate formation of heterotrimeric or multiprotein complexes. Members of this family are involved in a variety of cellular processes, including cell cycle progression, signal transduction, apoptosis, and gene regulation. Three transcript variants encoding two different isoforms have been found for this gene. [provided by RefSeq, Feb 2013] (NCBI Entrez Gene Database, 23603)

Set type: biological term
Association: gene-biological term associations from literature-supported statements describing functions of genes
Measurement: association by literature curation

Genes (2):
CORO1C, SELPLG
